Set: HS888T
Species: Homo sapiens
Database: Harmonizome dataset CCLE Cell Line Gene Expression Profiles
Description: disease: osteosarcoma (bone primary) (Cell Line Ontology, CLO_0004186)
Set type: cell line
Association: gene-cell line associations by differential expression of gene across cell lines
Measurement: gene expression by microarray

High expression (177):
KLF6, FOSB, ZFP36, PRDM6, TBX4, SFRP1, LTBP1, NR4A1, DUSP1, ATP2B4, SNTB2, RPS6KA2, SOCS3, EGR1, HAS2, CSDC2, TBX5, JUN, IL6ST, ARID5B, PDE5A, TMEM35A, FOS, CORO2B, CORO1C,
SOCS5, ARHGAP22, ZEB1, LMNA, SEPTIN11, ITGA7, ANKRD35, PTGER2, CHRM2, UACA, JUNB, SLC38A2, DDR2, PRRX1, KANK2, NR4A3, CC2D2A, DCTN1, MRGPRF, EMILIN1, PHLDA1, LTBP2, PRKG1, ATF3, MAP1A,
SCARA3, BNC2, CCNL1, CSRNP1, DCN, LHFPL2, FOXF1, FEM1C, ITPRIP, GEM, NR4A2, SCN7A, FAM162B, GSTM5, ENPP1, GDF5, IER2, TBX2, PLA2G5, PRELP, CASS4, ADH1B, CAMK1G, PDGFRA, NR1D1,
FOXF2, SNX9, XYLT1, PLN, MMP19, LARP6, KLF4, SCN4B, COL12A1, ADAMTS1, FGF5, MAP4, GOLGA4, EHD2, COL6A3, TEAD1, OSBPL8, ANGPTL2, TCF21, PCDH18, SMAD3, THSD4, KRTAP4-12, KIF13A, NFIC,
OSR1, LPAR1, ZCCHC24, NIPAL3, SSX2IP, GLIPR1, MCL1, ATOSB, FOXP1, GREM1, NPR2, TRPA1, HOXA5, TMEM158, SEC31A, PPP1R15A, CRH, CSMD2, ADD1, ANKRD53, TSPAN5, MAP4K4, VPS35L, CCBE1, SPOCD1,
PPP2R3A, MYLK, EHD3, LAMA4, EPG5, PAMR1, CORIN, THY1, CXCL12, PLPP3, WNT16, PGM5, TSHZ3, FIBCD1, NRP1, HSD11B1, CAVIN1, PRUNE2, CAMK2D, TBX3, HSPB6, GAS6, CAVIN3, PLEKHO2, TACC1,
CPEB2, LMOD1, FAM114A1, CNTN3, SLC4A4, SCFD2, AK5, EEA1, ZFPM2, SEC23A, MVP, PPP1R12A, WNT5B, CPD, ABHD5, GALNT15, JUND, NDP, NFASC, FBLN5, CCDC102B, MXRA8, STAT2, IRS1, ADH5,
P3H3, SPATA22

Low expression (509):
APOF, WFDC5, POU3F4, ABCG4, IGLV3-10, BLTP3A, FTHL17, REM1, SLCO6A1, SLC9A3, TFAP2D, CDX2, PACSIN1, IPMK, FGFR4, TNNI1, LOC91450, SLC6A18, MYH8, MAPK8IP2, KRT222, CLRN1, GUCA2B, CDK5R2, MGAT5,
TLL2, VMO1, DDX4, OIT3, FAM163A, DHRS7C, GRIK1, CCDC197, ZNF865, TSSK6, SLC30A2, GATA1, S100Z, SH2D3C, ADGRG4, MAPKAPK5-AS1, DRC3, PIGU, TG, PTGDR2, H2BC13, F7, FAM47B, LOC100130815, SNHG20,
AKAP6, LPO, C1QA, KCNA10, LINC00485, PPP1R17, FGF12, GPR132, SYP, NOXO1, ATRNL1, KCNN3, LOC100507506, GHRLOS, RGS6, PCDHA10, SLC22A6, CACNB4, IL21, FGF3, TMC1, FAM81B, TMEM79, NEU4, LOC100505811,
KCNK7, LOC100507599, CD37, CYP4Z2P, EPHA7, GHSR, TACR1, KRTAP8-1, SERPINA7, CSF3, LMTK3, CCDC185, PPY, DNAH11, LOC100631378, CCDC121, GOT1L1, SPAG8, SLC25A47, CLECL1, ADCY4, CIMIP6, HCG9, CCDC42, PATE2,
FKBP6, CFAP100, MUC5B, NRG4, ABCA7, AXDND1, LOC151484, ATP1A2, LRRC61, TIGD4, MDN1, LOC100133461, CFAP206, CFAP91, TPPP2, SLC52A1, ALPG, CLPS, BANF2, TRIM17, KCNG2, B3GAT1-DT, ARSF, LOC100270804, FGF11,
WDR90, STATH, PROCA1, IL23A, GPT, H4C1, KRTAP7-1, CDH23, SMPD3, CYP46A1, P2RX2, TERT, LOC340107, FLVCR1-DT, ATP2C2, SAXO4, ZNF696, AHSG, DMRT2, TRAV13-1, RNF212, SLC5A11, KRTAP4-11, AMDHD1, CBX2,
SCAND2P, PRKCG, DSCAM, GJA10, NPY4R, POU4F3, SMIM24, VWA7, MAPK8IP3, DCP2, MMP7, ZNF200, LYPD5, CARMIL3, CABP1, ACTL6B, PPIL6, CMA1, FA2H, KIAA1614, SYT5, SLC47A2, DGCR5, AIF1L, DSG1,
B4GALT3, CLASRP, LOC100505718, IRF5, GHRHR, MYO3A, IGHV3-73, GLP1R, NHLRC4, AUP1, SDHAF1, CARD14, PNLIPRP2, LOC401134, CECR2, SHF, SDS, ITGB6, TRAJ28, KIF1A, OSM, TRIM10, UPK1A, GGCT, AMPD1,
SPOCK2, TINCR, TFR2, PPP1R3F, HCRTR2, MATN1, CEMP1, CHRNB2, SLAMF7, RXFP3, SSR4P1, TEKTL1, ZNF32-AS3, SPATA45, HAS1, H4C7, NR0B2, GPR61, ANO9, LOC339298, ZBTB5, ZSCAN32, CFAP52, HKDC1, ADRA1B,
APOBEC1, HMGB3P1, LOC100505666, LINGO1, IGFN1, OMG, CCL18, ARTN, LOC100131347, SLC38A3, KIR3DL2, KRT74, TASP1, CIMIP2C, POLR2H, ICMT-DT, MACROD2, ZNF620, CACNG1, EXOC3L2, PLAAT2, KLC3, AHI1-DT, SHOC1, SPATC1,
DLG2, DUSP9, TTC16, ZNF267, TMEM239, MARVELD3, HS6ST3, OVOL3, ADRA2C, LOC100506358, RDH16, MAGEB1, EPOP, ECE2, ABCA9, IGSF9, TRAV39, SLC6A2, PRSS33, HCG4B, LOC100129617, GPD1, C3orf80, H1-8, NME8,
CNGB1, PLD4, CLDN18, ANKZF1, TDRD5, LYG2, MADCAM1, SHISA7, OR7C1, GTF2H4, PTCH2, KRT24, PVALB, KRTCAP3, FUT3, CYP2W1, RBP5, BTK, KCNK17, AKAP14, FBLL1, AIPL1, MDS2, UPB1, GPR17,
DIRC1, NR5A2, LRP2BP, ZNF707, ITGAL, NEUROG3, FCRL5, SOX18, ESPN, CACNA1G, TRAV12-3, PIK3R5, TAAR8, DEFB1, NT5C3A, OR1A2, FAM222A, ELAVL4, KMO, WDR93, RHCG, HCN4, TUSC7, LTB4R, DCT,
CACNG8, MMP9, ZIC5, KCNH6, MSI1, LINC00615, OTOS, PKHD1L1, RCSD1, FPR2, A1CF, CCDC148, RAD9A, VWA1, PCDHA3, SNORA71B, MUC15, KRT71, DPYSL5, LILRB4, ATAD3C, TMPRSS5, SCP2D1, REG3A, AVPR2,
EBF4, FGF4, LOC100507443, TEKT5, EVX1, PIK3C2B, NOTUM, METTL18, DCAF4L1, ADORA1, ZNF483, NUP42, CNGA4, YDJC, ZC3H8, ALG6, AQP10, ITGAM, STEAP4, IQCF2, NPM2, PATL2, MIR600HG, ZNF3, SLC26A7,
CDH22, ALDOB, CLEC1B, CER1, AGAP2, DGKB, BHMT, DPH7, NKX3-2, KRT85, BIRC7, PDRG1, KLK1, SLC22A11, IRF8, DNAAF8, CABP7, CORO7, ITGB7, CDH10, ECH1, VWA5B2, CEBPG, LOC728743, TRPM8,
DOC2A, MIR17HG, PRR23E, FMNL1, AFAP1-AS1, COX19, NT5M, SULT2B1, HOXD4, CCDC13, LDB3, VENTX, EPHA10, TMEM59L, RMST, SPATA31H1, TINAG, CADM3, FBN3, S100A1, POU2F1, UCN, LOC148413, ACSS1, NPR1,
ACAA2, GPR20, POLR2I, CASKIN1, SLITRK4, GABRD, TRIT1, KRT17, KNG1, AQP6, EMID1, ZIC4, PLA2G2F, ZNF19, MGAT5B, MPLKIP, KCNIP1, CDH19, CYP3A4, POU6F2, TRAV6, PARD6G, JAK3, CXCR5, MAGEB3,
CETP, ABO, DIO1, LILRA2, SUN3, DAPL1, MOGAT1, LOC143188, CLTRN, MAGEC2, SPN, PRKACG, INPP5J, LRRN1, KLHL10, SIRPB2, PNMT, GBP4, HOXD9, RAD21-AS1, OGDHL, GSDMC, UQCC6, NFAM1, STX19,
CELA2B, GLT1D1, DNAJC5G, CIMAP2, AGRP, ASPDH, LILRA4, MORN5, CASP12, CHRNA10, RSAD2, PPEF2, NKAIN4, TBX1, MAP3K10, SSTR4, CYP24A1, ANKRD24, SLA2, APOL4, NOD2, KLK15, LEFTY2, FSTL4, RMND5A,
NPY2R, AIMP2, CYRIB, SPATA6L, ZNF385C, BMP8B, CHD5, WFDC10A, CFAP47
